Gene list: HP_CONFETTI_LIKE_HYPOPIGMENTED_MACULES
Species: Homo sapiens
Database: MSigDB 2026.2.Hs, Human Phenotype Ontology
Description: Confetti-like hypopigmented macules
Exact source: HP:0007449

Members (7):
CDKN2B, TSC1, NONO, MEN1, IFNG, CDKN1B, TSC2
